# Oxprenolol Action Pathway

Organism: Homo sapiens
Source: PathWhiz, Enrichment Map gene sets

Genes (47):
- SLC8A1 (solute carrier family 8 member A1)
- SNTB2 (syntrophin beta 2)
- ATP2A2 (ATPase sarcoplasmic/endoplasmic reticulum Ca2+ transporting 2)
- KCNJ11 (potassium inwardly rectifying channel subfamily J member 11)
- ATP1A4 (ATPase Na+/K+ transporting subunit alpha 4)
- KCNE1 (potassium voltage-gated channel subfamily E regulatory subunit 1)
- CACNA2D2 (calcium voltage-gated channel auxiliary subunit alpha2delta 2)
- PRKAR1A (protein kinase cAMP-dependent type I regulatory subunit alpha)
- KCNE2 (potassium voltage-gated channel subfamily E regulatory subunit 2)
- RYR2 (ryanodine receptor 2)
- CACNA1C (calcium voltage-gated channel subunit alpha1 C)
- ABCC8 (ATP binding cassette subfamily C member 8)
- SCN5A (sodium voltage-gated channel alpha subunit 5)
- ATP1A2 (ATPase Na+/K+ transporting subunit alpha 2)
- DLG1 (discs large MAGUK scaffold protein 1)
- CHRM2 (cholinergic receptor muscarinic 2)
- SNTA1 (syntrophin alpha 1)
- FXYD2 (FXYD domain containing ion transport regulator 2)
- TPM2 (tropomyosin 2)
- ABCC9 (ATP binding cassette subfamily C member 9)
- KCNJ2 (potassium inwardly rectifying channel subfamily J member 2)
- ATP1B2 (ATPase Na+/K+ transporting subunit beta 2)
- KCNJ8 (potassium inwardly rectifying channel subfamily J member 8)
- KCNJ5 (potassium inwardly rectifying channel subfamily J member 5)
- ATP1B1 (ATPase Na+/K+ transporting subunit beta 1)
- SNTB1 (syntrophin beta 1)
- KCNK1 (potassium two pore domain channel subfamily K member 1)
- ALG10B (ALG10 alpha-1,2-glucosyltransferase B)
- TPM1 (tropomyosin 1)
- KCND3 (potassium voltage-gated channel subfamily D member 3)
- ATP1A3 (ATPase Na+/K+ transporting subunit alpha 3)
- ADRB1 (adrenoceptor beta 1)
- CACNA1H (calcium voltage-gated channel subunit alpha1 H)
- PLN (phospholamban)
- KCNIP2 (potassium voltage-gated channel interacting protein 2)
- KCNJ4 (potassium inwardly rectifying channel subfamily J member 4)
- CACNB1 (calcium voltage-gated channel auxiliary subunit beta 1)
- PRKACA (protein kinase cAMP-activated catalytic subunit alpha)
- KCNQ1 (potassium voltage-gated channel subfamily Q member 1)
- KCNJ3 (potassium inwardly rectifying channel subfamily J member 3)
- ATP1B3 (ATPase Na+/K+ transporting subunit beta 3)
- KCNH2 (potassium voltage-gated channel subfamily H member 2)
- KCNA5 (potassium voltage-gated channel subfamily A member 5)
- ATP1A1 (ATPase Na+/K+ transporting subunit alpha 1)
- HCN4 (hyperpolarization activated cyclic nucleotide gated potassium channel 4)
- ATP1B4 (ATPase Na+/K+ transporting family member beta 4)
- CACNA1G (calcium voltage-gated channel subunit alpha1 G)

Identifier: PW000372
